# PMC1779520__F3

Organism: Homo sapiens
Source: Harmonizome dataset PFOCR Pathway Figure Associations 2023
Set type: pathway

Signaling pathways activated by serum and GF treatments (Pathway Figure Optical Character Recognition, )

Genes (18):
- DUSP5 (dual specificity phosphatase 5)
- DUSP6 (dual specificity phosphatase 6)
- ETS1 (ETS proto-oncogene 1, transcription factor)
- GADD45B (growth arrest and DNA damage inducible beta)
- GRB2 (growth factor receptor bound protein 2)
- JUNB (JunB proto-oncogene, AP-1 transcription factor subunit)
- MYC (MYC proto-oncogene, bHLH transcription factor)
- PIM1 (Pim-1 proto-oncogene, serine/threonine kinase)
- PITPNC1 (phosphatidylinositol transfer protein cytoplasmic 1)
- PTPRO (protein tyrosine phosphatase receptor type O)
- SOCS2 (suppressor of cytokine signaling 2)
- SOCS3 (suppressor of cytokine signaling 3)
- SOCS5 (suppressor of cytokine signaling 5)
- SPRY2 (sprouty RTK signaling antagonist 2)
- SPRY4 (sprouty RTK signaling antagonist 4)
- SRC (SRC proto-oncogene, non-receptor tyrosine kinase)
- STAT3 (signal transducer and activator of transcription 3)
- YWHAG (tyrosine 3-monooxygenase/tryptophan 5-monooxygenase activation protein gamma)

Study: PMC1779520
Link: https://pfocr.wikipathways.org/figures/PMC1779520__F3.html
